Module: M14.62
Species: Homo sapiens
Database: BloodGen3 blood transcription modules
Module aggregate: A32
Method: co-expression across 16 blood transcriptome conditions

Genes (16):
- FOXN3 (forkhead box N3)
- SMNDC1 (survival motor neuron domain containing 1)
- ALCAM (activated leukocyte cell adhesion molecule)
- RPGR (retinitis pigmentosa GTPase regulator)
- PCMTD1 (protein-L-isoaspartate (D-aspartate) O-methyltransferase domain containing 1)
- HS.137971
- DIPK2A (divergent protein kinase domain 2A)
- EPS15 (epidermal growth factor receptor pathway substrate 15)
- ARFGEF1 (ARF guanine nucleotide exchange factor 1)
- OSBPL8 (oxysterol binding protein like 8)
- ATP11B (ATPase phospholipid transporting 11B (putative))
- NFXL1 (nuclear transcription factor, X-box binding like 1)
- CD44 (CD44 molecule (IN blood group))
- SYNJ1 (synaptojanin 1)
- FBXO30 (F-box protein 30)
- CAST (calpastatin)
